Organism: Mus musculus
Source: TFLink, small-scale evidence

Targets (19):
- Cd79a (CD79A antigen (immunoglobulin-associated alpha)): inferred by curator [TRRUST]; PMID 11000405, 29087512
- Retn (resistin): inferred by curator [TRRUST]; PMID 17107342, 29087512
- Lpl (lipoprotein lipase): inferred by curator [TRRUST]; PMID 29087512, 7642649
- Hmgb2 (high mobility group box 2): inferred by curator [TRED]; PMID 17202159
- Il4 (interleukin 4): inferred by curator [TRRUST]; PMID 7989759, 29087512
- Nanos2 (nanos C2HC-type zinc finger 2): inferred by curator [TRRUST]; PMID 19279235, 21114628, 29087512
- Csf3 (colony stimulating factor 3 (granulocyte)): inferred by curator [TRRUST]; PMID 21114628, 29087512
- Il5ra (interleukin 5 receptor, alpha): inferred by curator [TRRUST]; PMID 19231596, 29087512
- Ifng (interferon gamma): inferred by curator [TRRUST]; PMID 29087512, 8982782
- Pdcd1lg2 (programmed cell death 1 ligand 2): inferred by curator [TRRUST]; PMID 19710692, 29087512
- Crisp3 (cysteine-rich secretory protein 3): inferred by curator [TRRUST]; PMID 29087512, 8887646
- Cxcr5 (C-X-C motif chemokine receptor 5): inferred by curator [TRRUST]; PMID 9786883, 29087512
- Il2 (interleukin 2): inferred by curator [TRRUST]; PMID 7989759, 29087512
- Atp11c (ATPase, class VI, type 11C): inferred by curator [TRRUST]; PMID 29087512, 14762167
- Cd79b (CD79B antigen): inferred by curator [TRRUST]; PMID 29087512, 10679093
- Nos2 (nitric oxide synthase 2, inducible): inferred by curator [TRRUST]; PMID 19279235, 21114628, 29087512
- Btk (Bruton agammaglobulinemia tyrosine kinase): inferred by curator [TRRUST]; PMID 29087512, 16582106
- Il5 (interleukin 5): inferred by curator [TRRUST]; PMID 11509003, 29087512
- Cd36 (CD36 molecule): inferred by curator [TRRUST]; PMID 12356675, 29087512, 11937630, 7543064

Transcription factor: Pou2f2 (POU domain, class 2, transcription factor 2)
